# fibrinolysis

Organism: Bos taurus
Source: Gene Ontology annotations
Aspect: biological process
Evidence codes: IBA biological aspect of ancestor; IEA electronic annotation

A process that solubilizes fibrin in the bloodstream of a multicellular organism, chiefly by the proteolytic action of plasmin.

Genes annotated directly (6):
- FGG (fibrinogen gamma chain): involved in, IBA; IEA
- CPB2 (carboxypeptidase B2): involved in, IEA; IBA
- FGA (fibrinogen alpha chain): involved in, IBA
- PLG (plasminogen): involved in, IBA
- GP1BA (glycoprotein Ib platelet subunit alpha): involved in, IEA
- PLAU (plasminogen activator, urokinase): involved in, IBA

Identifier: GO:0042730
Parent terms: is a negative regulation of blood coagulation
